Kinase: MAP3K7 (mitogen-activated protein kinase kinase kinase 7)
Species: Homo sapiens
Database: KEA3, STRING library
Content: functional partners from STRING

Associated proteins (1579):
TMEM9B ANKDD1B CD4 PID1 ABCE1 ARF5 RO60 LLGL2 MMP3 MRAS IKBKG KIAA1614 STAT4 DUSP4 KLHDC4 RPTOR LRRK2 DBNL RRAGA BMP8A SOS1 XIAP ANKRD49 NFKBIZ SOCS1
FOXC2 SAMD5 IL36G FOXO3 RBFOX2 ATG5 TLR10 RAB39B NOS3 MAPK15 AXIN2 PLCE1 NFKBIL1 CXCL10 FKBP1C LAT VAPA ATP7A PARD6B AGO4 UBA52 MELK FOS BCLAF1 SMARCA5
NFATC3 EIF2AK2 MAP2K1 CBL FOXA2 GPR25 ESRP1 IL17A RERGL ASCC3 PDPK1 USH2A NFKBIA BACH2 PDZD2 SHC4 UAP1 PHF20 KLK3 PTPRO TXN RAF1 CDK14 MSL3 HNRNPD
CARNMT1 USP32 IGHV3-11 EPHB2 ETS1 TUBE1 FOXA1 CXCL8 SFRP5 SRSF11 SLC25A1 RIT2 RHEBL1 KRAS RAB2A ESR1 IL17RD UBA3 MSTN UBE2E1 A1BG-AS1 ZAP70 PHF3 APBB1 MAP3K4
USP4 EYA1 BMP7 UBA2 SH3RF1 YWHAG CCND2 IL17RA MOSPD1 FOXL2 ETNK2 HSPA5 RNASEL SHOC2 PPM1N MAP3K3 CEP112 CACNB3 IL38 GDF9 TBK1 WNT2 EPC1 SYNJ1 LTA
TMX3 ARL13B PRKAB2 PAK4 TLR3 FBXW11 TBC1D2 RREB1 CD8A RGS19 FKBP6 CAMKK1 IL36RN FKBP14 CUL5 RASL12 KPNA3 RGS12 LZTS2 EFNA4 STAT5B FKBP15 MAPK8IP1 CD96 CHUK
AGO3 CDC40 ADD3 MAP3K13 RYK IRS4 UBA1 MAP4K2 TOMM20 IFNAR1 PUM2 WDR5 EIF4EBP2 SKI ZFPM2 RHOD UBE2E2 KLF4 ALG2 LY96 GATA3 PIK3R4 PFKFB2 PI4KB RASL10A
USP54 EPOR PPP2R3B YWHAB DVL3 PTPRN2 NRAS TP53 SOCS3 FOSL2 NOX4 ADAP1 FBXW5 FRAT2 CERS1 RASL11A ALG1L1P SPNS1 CDC25B PTPN13 VAPB MAP4K5 PTPRT ZNF501 MSL1
CCND1 VAV3 BCL3 FAHD1 PCSK1 CLTC PLCG1 SNX14 KIF20A TLR2 KIF3A TRIM23 PTPRE STOML1 GRAP2 IGLL5 PPP2R3C GDF3 BIRC8 IP6K2 RELA CBLB TRAF1 KLF5 NCBP1
TRIM5 TAB3 PTPN4 SMARCC2 BMP2 SKIC3 TNFRSF11A DICER1 FOXO4 FKBP4 RPGR CD40 BRD8 KIF2A PIK3R2 LRP1B ANKS1B TNNC1 UBE2G2 PEBP1 WNT10A EYA3 PDCD4 IRF3 RAB33B
EFNA5 ACTG1 ACTB DAAM2 WNT1 SQSTM1 TRAP1 LY6G6D RGS13 IFNA21 CAB39 STXBP3 ANK1 USP53 TNFRSF13C SFRP1 ENAH TBL1XR1 ICAM1 TNF GATA4 PTEN BIRC7 HSPB1 TRPA1
DLG5 PCYOX1L GTF2F2 RHOT1 FRMD3 WNT11 LLGL1 SLC33A2 RNGTT GDF5 INPP5E SEC63 GRAP DOK1 PTPN18 G3BP1 RAB42 EPS8L2 RAD23B TCF7L2 CPLANE2 HIRA KIF23 RIGI SMAD7
PLCB3 ARL9 RXRB RGS21 NFKBIB MAP2K2 KDM4B RB1CC1 RAC2 BTK JARID2 NFAT5 RHOC ANKRD61 IRF7 NTF3 LTBR ADAMTS4 RAB11A PIK3R1 EFNA3 ARRB1 SP1 IRF1 CCNE1
VRK2 APOA1 TNIP1 HSF2 PPP2R5B BUB1B-PAK6 UBE3A DHX15 FRS2 PLCB4 JUP RPL10L CDC25C HSPBP1 FOXP1 DNAJC6 CASP2 ZBTB2 GDF10 MBIP NR2C2 KPNA4 CSNK2B TIRAP NFKB2
BMP3 PRKAG1 CYLD HSPA1L CCL5 GDF15 RGMB ARL1 ARL4C CUL2 PDCD2 CALM3 ADAMTS5 TGFB3 PPP3CB SHANK2 ANKRA2 ZRANB2 NOS1 TAB2 SYNPO2 SCAND1 ESRP2 GPN2 SPOP
RELB PPP5D1P PRICKLE1 PPP3R1 ARL8B BECN1 ABI3 RAB2B HSPA2 SIK1 BRD3 RHOG PAK3 VPREB1 MAGI3 ARF1 ACTR2 KTN1 VANGL2 PTPRN SLC9A1 IL36B MAP3K20 SH2D1A TAF7L
ERBB4 SIVA1 PPP2R1A KIF3B ZNF292 NFE2L2 CHD1 ATP2A2 MX1 ILKAP LTO1 ZNF675 ANKEF1 PLCZ1 UBP1 MAPKAPK2 RGS18 MYL3 CASP1 RXFP1 UBE2J1 RIT1 RPL21 RPS27A MMP9
PTPN12 ANKRD45 SYNCRIP SHC2 DAAM1 UBR5 SYNGAP1 ARL10 CD180 SAMSN1 SH3PXD2A PORCN PPP3CC DERL2 BPTF PPP5C HSPA8 PIK3C3 STAT1 TSC2 PIM3 DUSP10 SMAD3 ITSN2 ANKDD1A
NET1 DIABLO FOXL1 FZD3 ATM MYD88 STK40 WNT2B DNAJB14 CDH1 TNRC6A MRGBP FZD5 ARL5A EP300 PARD3B UAP1L1 PTPRC RHOJ CELSR3 SEMA6A GDF11 IL2 UBE2V1 NAIP
PAK5 RALB DOK2 EDAR HLTF PIK3CA EGFR G3BP2 HIPK3 SIL1 NFKBID RFLNA ZRANB1 RHOF NDFIP1 PARD6A MLEC UGP2 PPP2CB ABR EMILIN1 INF2 DHX36 NAV2 TAOK1
BCL2L1 SCRN1 KIF20B TRAF3IP2 RAD51 RHEB RGS9 INPPL1 ANKLE1 APAF1 ETNK1 TRIM34 MORF4L2 COMMD1 TRIM29 CDC42 FGFR3 CAV1 IKBKB RAP2B NIM1K ABCA1 FAS RABL2B PDZK1
STON1 PRKDC FOXO1 LHX2 UBAP2L TRIM22 CASKIN2 SGK1 NLRC4 WNT5A DIRAS3 FZD7 USP21 KDM6A MAP3K21 EPS15 SLC11A1 SFN PKM MAP3K7CL CDC34 DYRK1A ARL4D PIGA WNT5B
TRIM38 SUGT1 MAPK12 CD86 GDF2 ITGAX PDZD11 PCYOX1 EFNB1 INS-IGF2 SLC11A2 CISH AR SESTD1 CLINT1 IRAK2 MYC PIK3C2G FMN1 MAP3K12 EFNB3 SMAD9 PPTC7 STARD9 DNAJA1
FAF1 TMEM106A MYSM1 IRAK4 MAPK1 EXD1 LRGUK BMPR1B SOD1 CNTN2 ENO1 NCK1 PELI3 RASGRP3 GYS1 PDP2 JUN MAP3K9 MPHOSPH9 RHBDL3 MOSPD3 VPS35 MON2 TNS1 H2AJ
ANKRD17 SHARPIN TNFAIP3 KLF2 TSSK6 RASGRP4 WDFY3 PRKAA1 BRD2 MAP3K1 REL GNAI1 FKBP9 FYTTD1 INPP5K REM2 FASLG TNFRSF1B IL6 FZD1 PIK3C2B HSP90AB1 UBE2I H2AC20 UTP14C
EIF4G1 BDNF UBQLN1 CSNK2A1 VCAM1 RHOB GJA10 SRSF1 RBCK1 ZNF622 SIRT1 CELSR1 SGF29 UCK1 PRP4K UBE2U RUVBL1 FNTA HUNK MRPL16 IL1R2 EPHB1 CSNK1G3 RHOBTB3 PELI2
PPP1CC ELP1 CEBPB GDF6 ATG7 PGAP2 SEPTIN8 RASGRP1 SMYD1 ARMC8 ARL17A RHOT2 BMPR1A POLE4 WAS PTPRG CAMKK2 INHBB RGS2 INPP5J TRAF6 MAP3K8 ST7L RGS10 DOK4
NCOR1 GRAPL RAP2C WDR27 BOLA2 PPP1R12A TRAK2 UBE2L6 IGHV3-43D EFNB2 PPP1R2 SYK MAPKAPK3 HELZ2 RERG SKIL ZNF548 WHRN RHOBTB2 PPEF1 DR1 FZD2 BMP15 PPM1F CTSF
RASL11B VRK1 RGS16 CHMP2B ZNF33A NHERF2 IL1A EDA2R WNT3 TNFSF10 PJA2 FZD10 UBE2Z SMAD1 RUVBL2 POLE3 DERL3 EPAS1 BIRC6 TRRAP TUBGCP2 CCN2 PRPF40A CFL1 HCFC1
PASK HSPA9 PIK3CG TNKS STYX EYA4 CD40LG IRAK1 GRID2 BMP8B PPP2R5A UBE2K NSF CATSPERB MAP3K10 UBE2L3 BMP4 MAPKAPK5 SEC23A PSEN1 SH3RF3 TGFBR1 RGS6 TNFRSF1A RPS6KB2
CARD10 ZNF629 ZFYVE1 MEAF6 RAD51D YAP1 GAK RRAD AGO2 PGLYRP3 CSF2 IL36A KAT2A PPP2R5E FZD8 NME8 BIRC2 IPMK ITSN1 TRIB1 KIF16B NFKBIE IFNG ARHGAP27 NRIP1
WNT10B PTPRF IRS2 FXR1 FRAT1 MAP3K6 DOK3 KAT2B TADA3 TRADD AGO1 LNX2 TAF7 RPL10 OTUD7B RAD51B AXIN1 TNKS2 TH IRAK1BP1 CEBPA INS DOK7 PRMT2 SOCS5
NF1 CSNK2A2 ACSL3 PP2D1 PTPN22 PRKAR1B RRAS ELAVL1 RGS4 ENTPD7 IL1R1 TRAF2 SUCLA2 RAC3 E2F1 IGF1 NOD1 UBE2D4 IL37 PYCARD USH1C MAP2K7 RBM3 RACK1 METTL14
ATAD2B SMAD2 XRCC3 PTPN3 STXBP6 ATF2 PAG1 GDF7 CYTIP PTPN2 ILK GSK3A TGFBR2 SMC3 PPM1K CASP7 DVL1 COL1A1 MALT1 PLCB2 STAT6 ENKUR SEMA6B PAK2 PPIP5K2
TICAM2 PARK7 S100B ANKRD44 CACNG3 UBE2S PIAS4 RGS1 ALS2 ITPKC PSMD10 SBF1 MAPK8 LRRC40 PHIP ATXN2 KDM6B API5 TRIM25 FLII ABI1 CXCL1 CDK16 OCRL ZNF287
PPP1CA ARF6 RGS17 HSP90B1 ACTL6A WASL TRIM8 SH3PXD2B IP6K3 HDAC2 BAG4 HJV HGS STK24 TMEM115 YEATS2 RBM7 SHANK1 LONRF2 HRAS RPS6KB1 DIRAS2 PTPRS IGF2 MAP2K4
KIF5B NFATC1 KIF21A RASGRF2 RORA CSNK1A1 FKBP11 PPM1G EGR1 GRIP1 MAPKBP1 HMG20A STRAP PGK2 TRAF3 PLCG2 RGS11 PIM2 UBE2T REM1 BAK1 TRAF7 EPRS1 RNF31 UFL1
SHC3 IL1B PRKAR2B TGFB1 PARP1 ZNF436 ERC1 YWHAQ PTPRR SENP6 CBLC UBE2A DVL2 PPARG MAPK14 DUSP7 TRIB3 UCK2 EFCAB7 LNPEP CASP8AP2 RAB12 LHX9 PTPN6 SCYL2
CDC25A CASP8 TRAF5 NFATC2 MEF2C TNFRSF12A PPP4C ROR2 FZD6 MDN1 PIK3C2A RCOR3 PPM1A ING3 UBE2G1 CARM1 WNT4 DMAP1 SIK3 HIPK1 SLC33A1 GPN1 USP2 FRS3 UBE2D3
FYB1 ERAS UBE2N RESP18 CSF3 ARFGEF1 DNMT1 CD80 ARL16 STRADB SPNS3 EGFLAM PARD6G IFIH1 STK11 PPM1E PI4KA PLCB1 ANKAR FKBP7 CCL2 PDZD7 RHOU ANKRD65 YEATS4
DYNC2I2 CDKN1A EGF SNCA FBXL17 PLA2G4A RASD2 RGS14 CD14 RGS8 UTP14A PRKCQ BCL6 ITPKB PPM1D SEMA6C IRS1 KAT5 APC TLR5 CELSR2 PRKAR1A TRAIP MAPK9 KAT8
ITGAM RRAS2 SMAD6 RHOH TIMP1 VAV2 RXRA ARL5B SLC9C2 PPP2R5D EPC2 STUB1 PPARA ARL5C INPP5D OGT LRRK1 RGS3 TRIM6 PTPRJ TADA2A NEURL1B CCN6 CAMK2A MAPK11
FAM174C TRIB2 GOPC BCL10 PLCD4 MAP2K3 PTPRK CRK TNIP2 LPXN IL33 MTOR ERBIN FAM13C RASGRF1 FKBP8 RAD52 UBE2V2 ERLEC1 PTPN1 UBE2O PHLDA3 DENND6A LRIT3 EXOC5
SEMA6D FKBP3 SPAST DDIT3 KIF1B IL1RN ABI2 NODAL ANK2 CUL1 AMH VPS13B ANKHD1 IKBKE RHOV RGMA STAT5A C2CD5 SASH3 BTRC CTDNEP1 MAPK3 RAP1B RAP1A FMNL1
ANKRD60 BMPR2 ZNHIT6 WNT9B PPP3CA APC2 PTPRB FKBP10 CD82 ZNF654 WNT3A GATA2 POLR2B PTPN20 ALG1 PLCD3 RAB5A CREBBP PTPRZ1 PPP1R14B ALG1L2 CCNC CRISP1 PTGS2 NOD2
NHERF1 RGS5 VAMP7 ARL4A DARS1 FAAH2 BOLA2B RFXANK TIA1 YME1L1 DOK6 FAM81B FKBP5 STXBP5 CARD19 MPP7 EPO MORF4L1 SPOPL PTPN5 RAP2A PGLYRP1 SMG1 DIRAS1 GNGT1
VANGL1 USP15 PLCD1 TSSK2 PRKAA2 MAPK13 AKT1 MAP4K4 RIPK2 MAPK8IP3 STON2 EARS2 CUL4B PIK3CD ARL8A RAI14 CFL2 PPP6C MAVS TAOK2 SMAD4 ARF3 TLR1 RAB7A SH2D1B
IGHV3-15 STAG2 TMX1 GYS2 PTPN14 TLR8 PLCH1 TNIK PLCH2 DERL1 PTPRM HNF4A NUMB TP53RK RABL2A VEGFA ARF4 HSPA1A PPP1CB SMN1 UBC DAZAP2 IBTK SMAD5 PINK1
RGS7 GRID2IP CRP CHKB ATXN2L ATAD1 CREB1 ZFYVE19 SLC35A1 KIF5C RAB4B ARL3 USP18 TLR9 BST2 EDA CTLA4 MIB1 RAD23A TRA2B RASL10B MCRS1 ZNF248 PTPRU TRAF4
ZNF532 MAP3K14 GATA1 PATJ MEF2A EIF1AD STXBP5L IGHV4-38-2 ASB3 LEFTY2 PPP2R5C FKBP2 BRD4 PIK3CB YWHAZ EDARADD MAPK7 INHA NR3C1 ZNF462 RIPK1 NEURL1 UBE2C MKKS ANKRD53
DIDO1 MAP3K15 SLC2A4 PPIL4 OSBPL9 YWHAE TSSK3 SAFB2 ANKRD6 PPP1R1B ARL17B TMPRSS2 CARD11 ORC3 ASB7 DNAJC27 TLR4 PTPRA INHBA RNF138 USP36 FRMPD2 WLS CIB1 RND2
INHBE GNB1 TBKBP1 ATP7B PRKAG2 RHOQ PNISR SUV39H1 HOXA1 SKP1 TNRC6C KAT14 H4C1 RALA SGK2 SPNS2 UBE2D1 LTN1 ZZZ3 GDF1 MAPK4 EIF4G3 UCKL1 NGF NHERF4
IFNB1 NUMBL FN1 HIF1A MAP4K1 RHOA PHLPP2 GNA13 MUL1 MGAM NLRP3 AGRN ARRB2 NAP1L1 ITPKA BMP10 ECSIT PRKAR2A MAGED1 RGS20 PPP2CA PPP3R2 DUSP5 ASF1A UBE2D2
RAB39A CD46 STX7 USP42 PLCL1 TNRC6B RAB8B RASD1 EPS15L1 EYS IGDCC3 CRABP2 CLIC4 PARD3 UBE2B KIF13A CASK RAD51C TANK MINK1 NLK DUSP12 FADD FKBP1A CRBN
MYL11 DUSP14 PPM1L TSSK1B IL16 MAP3K5 BMP5 KERA CASP9 FKBP1B PTPN7 TOLLIP RABGEF1 RAB14 BMP6 GEM MAP3K2 SGK3 DUSP2 PIDD1 IFNA2 VAV1 CDC37 BAZ1A CFLAR
DKK4 ZYX WASHC4 RNF4 DSTN INHBC NFYB GRB2 AGTR1 PRKAG3 PDCD2L TGFB2 SNAI1 ZNF44 ARL14 LCP2 GRIP2 DUSP3 AP2M1 EFNA2 MYL4 MAP2K5 CASP3 PGK1 BTAF1
PTPRH ANK3 SPTY2D1 YWHAH DUSP6 PTPRQ DOK5 RND1 UBBP4 TIMP3 FOXA3 TICAM1 HACE1 WDR64 FZD9 HDAC1 NRG1 RHOBTB1 PPEF2 TNFSF13B NKX2-5 RAC1 GPD1L CARD8 HSPG2
STAT3 DNAJC10 BCKDK KIF3C NTF4 SPRED1 FZD4 IL18 CDKN1B UBE2R2 PCNP MARCHF7 PTPRD TNFSF11 MAPK10 LNX1 URAD FOXF1 TAMALIN RASGRP2 SARM1 RAB8A IFNA17 SLC35B3 CDKN2B
MOV10 ALG11 EIF4G2 CD44 PKLR PRKX PELI1 SYNJ2 PRKAB1 DPM1 EP400 DAB2 CHEK1 PLCL2 BRDT OS9 PAIP1 SEC23B MTREX MPDZ RAD21 MSL2 ST7 FLNA NFKB1
ZNF536 TBC1D2B RAB11B E2F3 PLA2G4E ARL6 ARL15 RAB25 NOTCH1 EFNA1 MAP4K3 CTNNB1 PIM1 PTPN23 APP KIDINS220 CD28 PPP2R3A MAP3K11 PRICKLE3 LEFTY1 LRIT1 HIPK2 WDR38 PALS1
ITM2B CRKL CHKA DAXX GTF3C3 MYL7 PRICKLE2 GAPDH GSK3B ITCH RND3 CCNT2 BCR ASNSD1 UBB PDP1 DDX18 MAPK6 CAND1 SASH1 SOS2 STAT2 LGALS4 HSP90AA1 MAP2K6
IFIT5 MIB2 CDKN2A AZI2 TAB1 PTPN9 MAX CSF1 TPBGL SCRIB UBA6 INPP5B WNT9A TSSK4 CCNG1 UBE2E3 WNT16 SELE ARL11 TLR6 LRRFIP2 BIRC5 DDX5 DUSP1 DMC1
TLR7 FOXE1 IL6R NPLOC4 MEF2D PAK1 RAB4A PTPN21 SYNJ2BP SHC1 SRF TNIP3 UBE2W IP6K1 NKPD1 SRRM1 SMURF1 CLIP4 PTPN11 IL10 CD79A THBS1 H3-7 HSPA4 PPM1B
IRF5 IL17RC BIRC3 SLMAP
